Relations of Homo sapiens PSMB7 in MSigDB transcription factor motif sets, through Pathway Commons

PSMB7 has its expression controlled by ELK1; GABPA; GABPB2; SP1.